mitochondrion organization
Nakaseomyces glabratus CBS 138, Gene Ontology annotations

A process that is carried out at the cellular level which results in the assembly, arrangement of constituent parts, or disassembly of a mitochondrion; includes mitochondrial morphogenesis and distribution, and replication of the mitochondrial genome as well as synthesis of new mitochondrial components.

Identifier: GO:0007005
Synonyms: mitochondria organization; mitochondrial biogenesis; mitochondrial organization; mitochondrion biogenesis; mitochondrion organisation
Parent terms: is a organelle organization
Child terms with annotated genes: mitochondrial fission (1); mitochondrial membrane organization (2); mitochondrial respiratory chain complex assembly (4); mitochondrial protein catabolic process (1)
Aspect: biological process
Evidence codes: IEA electronic annotation; IMP mutant phenotype

Genes annotated directly (3):
- GEM1 (ERMES complex Ca(2+)-binding regulatory GTPase GEM1): acts upstream of or within, IMP PMID:36836353; IEA
- MDM12 (ERMES complex subunit MDM12): acts upstream of or within, IEA
- MDM34 (ERMES complex subunit MDM34): acts upstream of or within, IMP PMID:36836353

Further genes annotated to more specific terms (8):
- CAGL0J05247g
- CAGL0L05626g
- CAGL0J08976g
- CAGL0J04422g
- CAGL0M11473g
- CAGL0G09262g
- CAGL0A03927g
- CAGL0D05808g
